Compound: phenylpropanolamine
Species: Homo sapiens
Database: DSigDB
Evidence: text mining of abstracts

Genes named with it (9):
- CXCR1 (C-X-C motif chemokine receptor 1): PMID 22719438, 24454219, 23125700, 21754243, 22590424, 20714669
- CYGB (cytoglobin): PMID 22676413, 21976622, 22896728, 21436403, 20634336
- CYP2C8 (cytochrome P450 family 2 subfamily C member 8): PMID 22676413, 24124065, 24124065, 22896728, 21436403, 21436403
- DPP4 (dipeptidyl peptidase 4): PMID 20737212, 20737212, 22503246, 21324688, 22896728
- IL6 (interleukin 6): PMID 22916199, 22223149, 22223149, 24436987, 23886206
- MMP2 (matrix metallopeptidase 2): PMID 22896815, 22491146, 22491146, 21484106, 23631440, 21349324
- NFKB2 (nuclear factor kappa B subunit 2): PMID 19997973, 21089680, 19898250, 19898250, 24436987, 24436987
- SLC52A2 (solute carrier family 52 member 2): PMID 20188553, 22130130, 20471253, 23429346, 22989333, 20729082
- TNF (tumor necrosis factor): PMID 19997973, 21349324, 23536907, 19898250, 24436987, 23886206
